Relations of Homo sapiens UNC13B in MSigDB transcription factor motif sets, through Pathway Commons

UNC13B has its expression controlled by ALX1; CEBPG; E2F1; HOXA9; IL10; LMO2; MEIS1; MYOD1; PAX2; PITX2; POU2F1; REPIN1; SP1; STAT5A; TCF3; TFAP4; TGIF1; TRAF4.